GO term: positive regulation of white fat cell proliferation
Species: Bos taurus
Database: Gene Ontology annotations
Description: Any process that activates or increases the rate or extent of white fat cell proliferation.
Identifier: GO:0070352
Synonyms: positive regulation of white adipocyte proliferation; positive regulation of white adipose cell proliferation; up regulation of white fat cell proliferation; up-regulation of white fat cell proliferation; upregulation of white fat cell proliferation
Parent terms: is a positive regulation of fat cell proliferation; is a regulation of white fat cell proliferation
Regulates: positively regulates white fat cell proliferation
Aspect: biological process
Evidence codes: IEA electronic annotation

Genes annotated directly (1):
- VSTM2A (V-set and transmembrane domain containing 2A): involved in, IEA
